# SMC4

Organism: Homo sapiens
Source: Harmonizome dataset Pathway Commons Protein-Protein Interactions
Set type: interacting protein
Association: protein-protein associations from low-throughput or high-throughput protein-protein interaction data
Measurement: association by data aggregation

structural maintenance of chromosomes 4. Members of the structural maintenance of chromosomes, or SMC, family (e.g., SMC1A; MIM 300040) are critical for mitotic chromosome condensation in frogs and for DNA repair in mammals.[supplied by OMIM, Nov 2010] (NCBI Entrez Gene Database, 10051)

Genes (2057):
AAK1, AASS, ABCB7, ABCD3, ABCF1, ABCF3, ABHD12, ABI1, ABR, ACACA, ACACB, ACAP2, ACIN1, ACOT11, ACOT8, ACOX1, ACSF2, ACTB, ACTC1, ACTG1, ACTL6A, ACTN4, ACTR1A, ACTR2, ADAM10,
ADIPOR1, ADNP, ADRM1, AFAP1, AFF4, AFG2A, AFG2B, AFG3L2, AGK, AGPS, AGRN, AHCTF1, AHNAK, AIDA, AIFM1, AIMP1, AIMP2, AKAP8, AKAP8L, AKT1S1, ALB, ALDH18A1, ALDH1B1, ALDH3A2, ALG1,
ALYREF, ANAPC1, ANAPC2, ANAPC5, ANAPC7, ANKFY1, ANKRD11, ANLN, ANP32A, ANXA1, ANXA11, ANXA2, ANXA3, ANXA4, ANXA5, ANXA6, ANXA7, ANXA9, AP1B1, AP1G1, AP1M2, AP1S1, AP2A1, AP2A2, AP2B1,
AP2M1, AP3B1, AP3D1, AP3M1, AP3S1, APBB1IP, API5, APOB, APPL2, AQR, ARAF, ARAP1, ARAP3, ARCN1, ARF1, ARF4, ARF5, ARF6, ARFGEF1, ARFGEF2, ARFIP1, ARFRP1, ARG1, ARGLU1, ARHGAP1,
ARHGAP17, ARHGAP18, ARHGAP35, ARHGAP8, ARHGEF1, ARHGEF10L, ARHGEF2, ARHGEF26, ARID1A, ARL1, ARL15, ARL2, ARL5A, ARL6IP1, ARL8A, ARL8B, ASAH1, ASPH, ASPSCR1, ASS1, ATAD2, ATG2B, ATG3, ATG5, ATG7,
ATM, ATP1A1, ATP1B3, ATP2A2, ATP2A3, ATP5F1A, ATP5F1B, ATP5F1C, ATP5F1D, ATP5MF, ATP5MG, ATP5MK, ATP5PB, ATP5PD, ATP5PF, ATP5PO, ATP6V0C, ATP6V0D1, ATP6V1A, ATP6V1B2, ATP6V1C1, ATP6V1C2, ATP6V1D, ATP6V1E1, ATP6V1G1,
ATP6V1H, ATR, ATRX, ATXN10, ATXN2L, AUP1, AURKA, AURKB, AZI2, BABAM1, BAG2, BAIAP2, BAX, BAZ1A, BAZ1B, BCAP29, BCAP31, BCAS2, BCCIP, BCL7C, BCLAF1, BCR, BDH1, BET1, BID,
BIN1, BLM, BLOC1S1, BLOC1S2, BLOC1S4, BLOC1S5, BLOC1S6, BMP2K, BNIP1, BRD2, BRD4, BRD7, BRD8, BRIX1, BSG, BTAF1, BUB1, BUB1B, BUB3, BZW1, BZW2, C1QBP, C3, CAB39, CACYBP,
CAD, CADPS2, CALCOCO2, CALM1, CALR, CALU, CAMK1D, CAMK2D, CAMK2G, CAMKK2, CAND1, CANX, CAPG, CAPRIN1, CAPZA1, CAPZB, CARD10, CASK, CASP4, CAT, CAVIN1, CAVIN3, CBFB, CC2D1A, CCDC124,
CCDC47, CCDC50, CCDC85C, CCN1, CCNB1, CCNB2, CCNC, CCND1, CCNT1, CCT2, CCT3, CCT4, CCT5, CCT6A, CCT7, CCT8, CDC16, CDC20, CDC23, CDC27, CDC42, CDC42BPB, CDC42BPG, CDC42EP1, CDC42SE2,
CDC5L, CDC73, CDCA4, CDIPT, CDK1, CDK11A, CDK12, CDK19, CDK2, CDK3, CDK4, CDK5, CDK8, CDK9, CDKN2AIP, CDYL, CEBPZ, CENPV, CEPT1, CFL1, CHCHD3, CHCHD6, CHD1L, CHD3, CHD4,
CHD7, CHD8, CHD9, CHEK1, CHERP, CHLSN, CHMP1A, CHMP1B, CHMP2A, CHMP5, CHMP6, CHP1, CHTF18, CIB1, CISD2, CKAP4, CKAP5, CLASP1, CLASP2, CLCN7, CLINT1, CLN5, CLN6, CLP1, CLPB,
CLPP, CLPX, CLTA, CLTC, CMSS1, CNN2, CNOT1, CNOT10, CNOT12, CNOT3, CNPY3, COG3, COG4, COG5, COL8A1, COMMD3, COPA, COPB1, COPB2, COPE, COPG1, COPG2, COPS3, COPS5, COPS6,
COPZ1, COX17, COX4I1, COX5A, COX6C, COXFA4, CPLX1, CPNE1, CPNE3, CPSF1, CPSF2, CPSF3, CPSF4, CPSF7, CPT1A, CPT2, CSE1L, CSK, CSNK1A1, CSNK1D, CSNK2A1, CSNK2A2, CSNK2B, CSTF3, CTNNA1,
CTNNB1, CTNND1, CTPS1, CTSA, CTTN, CUL1, CUX1, CWC15, CYB5B, CYB5R3, CYC1, DAD1, DAP3, DARS1, DAZAP1, DCD, DCTN1, DCTN2, DCTN3, DDB1, DDOST, DDR1, DDX1, DDX17, DDX19A,
DDX19B, DDX20, DDX21, DDX23, DDX27, DDX31, DDX39A, DDX39B, DDX3X, DDX41, DDX42, DDX46, DDX47, DDX5, DDX50, DDX52, DDX6, DEPDC7, DGKK, DGKQ, DHCR7, DHRS7, DHRS7B, DHX15, DHX30,
DHX57, DHX8, DHX9, DIAPH1, DIAPH3, DICER1, DIDO1, DIMT1, DKC1, DLAT, DLST, DMAP1, DNAJA1, DNAJA2, DNAJA3, DNAJA4, DNAJB1, DNAJB11, DNAJB12, DNAJB2, DNAJB6, DNAJC10, DNAJC11, DNAJC13, DNAJC7,
DNALI1, DNM1L, DNM2, DNMBP, DNMT3B, DNTTIP2, DOCK1, DOCK2, DOCK5, DOCK6, DOCK8, DOP1B, DPF2, DPM1, DRG1, DSC1, DSG1, DSP, DST, DTNBP1, DTYMK, DUSP3, DYNC1H1, DYNC1I2, DYNC1LI1,
DYNC1LI2, DYNLL1, DYNLRB1, EBNA1BP2, ECH1, ECPAS, ECSIT, ECT2, EDC4, EEA1, EEF1A1, EEF1B2, EEF1D, EEF1G, EEF2, EEFSEC, EFTUD2, EGFR, EHD1, EHD4, EHMT1, EIF2B1, EIF2B2, EIF2B3, EIF2B4,
EIF2B5, EIF2D, EIF2S1, EIF2S2, EIF2S3, EIF3A, EIF3B, EIF3C, EIF3D, EIF3E, EIF3F, EIF3G, EIF3H, EIF3I, EIF3L, EIF4A1, EIF4A2, EIF4A3, EIF4ENIF1, EIF4G1, EIF4G2, EIF5B, ELAVL1, ELF2, ELL2,
ELMO3, ELOB, ELOC, ELP1, EMD, ENAH, ENO1, EP400, EPB41L2, EPB41L3, EPB41L5, EPHA2, EPHB2, EPHX1, EPPK1, EPRS1, EPS8, EPS8L2, EPS8L3, ERAL1, ERBB3, ERBIN, ERC1, ERCC1, ERCC3,
ERCC6L, ERGIC1, ERGIC2, ERGIC3, ERLIN1, ERLIN2, ERP44, ESYT2, ETF1, ETFA, ETV3, ETV5, ETV6, EWSR1, EXOC1, EXOC2, EXOC3, EXOC4, EXOC5, EXOC6, EXOC7, EXOC8, EXOSC10, EXOSC6, EXPH5,
EZR, FAF1, FAF2, FAM120A, FAM162A, FAM186B, FANCD2, FANCI, FAR1, FASN, FBL, FBXO22, FBXO6, FBXW7, FBXW8, FEN1, FER, FERMT1, FGD3, FGD4, FHL2, FHOD1, FIG4, FIP1L1, FKBP8,
FLG2, FLII, FLNA, FLNB, FLOT1, FN1, FNBP1L, FOSL1, FOXK1, FOXK2, FOXP1, FRMPD3, FUBP1, FUS, FYTTD1, G3BP1, G3BP2, GAA, GADD45GIP1, GAK, GALC, GANAB, GAPDH, GAPVD1, GATAD2A,
GATAD2B, GBA1, GBF1, GCDH, GCFC2, GCN1, GDI2, GEMIN2, GEMIN4, GEMIN5, GEMIN6, GID8, GIGYF1, GIGYF2, GLUD1, GLYR1, GM2A, GMPS, GNA11, GNA14, GNAI1, GNAI2, GNAI3, GNAQ, GNAS,
GNB1, GNB3, GNL3, GOLGA2, GOLGA7, GOLGB1, GOLIM4, GOLPH3, GOLPH3L, GOLT1B, GOPC, GOSR1, GOSR2, GPRC5A, GPS2, GRB2, GRIPAP1, GRPEL1, GRTP1, GRWD1, GSDME, GSK3A, GSK3B, GSN, GSPT1,
GTF2I, GTF3C1, GTF3C2, GTF3C3, GTF3C4, GTF3C5, GTF3C6, GTPBP1, GTPBP4, GULP1, GYS1, H1-1, H1-10, H1-4, H2BC13, H3C2, H4C6, HACD3, HACL2, HADHA, HADHB, HASPIN, HAUS1, HAUS3, HAUS7,
HAX1, HBS1L, HCFC1, HCFC2, HDAC1, HDAC11, HDAC2, HDAC6, HDLBP, HEATR1, HEBP1, HELLS, HGS, HHIP, HIC2, HIGD1A, HIP1, HIP1R, HIRA, HJURP, HLA-B, HLA-C, HLTF, HM13, HMGB1,
HNF4A, HNRNPA0, HNRNPA1, HNRNPA2B1, HNRNPA3, HNRNPAB, HNRNPC, HNRNPD, HNRNPDL, HNRNPF, HNRNPH1, HNRNPK, HNRNPL, HNRNPM, HNRNPR, HNRNPU, HNRNPUL1, HNRNPUL2, HOOK1, HOOK2, HRNR, HSD17B12, HSD17B4, HSP90AA1, HSP90AB1,
HSP90B1, HSPA12A, HSPA1B, HSPA1L, HSPA4, HSPA4L, HSPA5, HSPA6, HSPA8, HSPA9, HSPB1, HSPBP1, HSPD1, HSPH1, HTATSF1, HTT, HUWE1, HYOU1, IARS1, IDH3A, IDH3B, IDH3G, IDS, IFIH1, IFT54,
IGF2BP1, IGF2BP2, IGF2BP3, IK, IKBKE, IKBKG, IKZF1, ILF2, ILF3, ILK, ILKAP, IMMT, IMPDH2, INTS1, INTS12, INTS13, INTS3, INTS6, INTS8, IPCEF1, IPO13, IPO4, IPO5, IPO7, IPO9,
IQGAP1, IQGAP2, IQGAP3, IRAK1, IRF9, IRS4, IST1, ITGB4, ITPK1, JAK1, JUN, JUP, KANSL1, KARS1, KDELR2, KDM1A, KHDRBS1, KIF11, KIF1A, KIF20B, KIF21A, KIF27, KIF2A, KIF2C, KIF4A,
KIF5B, KIFBP, KIFC1, KLB, KLC1, KLC2, KLC4, KMT2D, KNL1, KNTC1, KPNA1, KPNA2, KPNA4, KPNB1, KRT1, KRT10, KRT13, KRT14, KRT15, KRT16, KRT17, KRT18, KRT19, KRT2, KRT31,
KRT32, KRT33B, KRT4, KRT5, KRT6A, KRT6B, KRT7, KRT73, KRT77, KRT78, KRT8, KRT80, KRT81, KRT85, KRT9, KRTCAP2, KTI12, KTN1, LAGE3, LAMB2, LAMP1, LAMP2, LAMTOR3, LANCL1, LARP1,
LARP4B, LARS1, LAS1L, LDLRAP1, LEMD3, LENG9, LETM1, LGALS1, LGALS3BP, LGMN, LGR4, LGR5, LIMA1, LIMS1, LIN7C, LMAN1, LMAN2, LMNA, LMNB1, LMNB2, LMO7, LONP1, LRBA, LRCH4, LRP10,
LRPPRC, LRRC1, LRRC40, LRRC47, LRWD1, LSG1, LSM12, LUC7L2, LUC7L3, LYN, LYPLAL1, LYZ, LZTR1, M6PR, MACF1, MAD1L1, MAD2L1, MAGED1, MAGED2, MAGEE2, MAIP1, MAP1B, MAP1S, MAP2K2, MAP2K3,
MAP2K4, MAP2K7, MAP3K11, MAP7, MAPK1, MAPK13, MAPK14, MAPK3, MAPK7, MAPK8, MAPK8IP3, MAPKAP1, MAPKAPK2, MAPKAPK3, MAPRE1, MARK1, MARK2, MARK3, MARK4, MARS1, MAT2A, MATR3, MAX, MBD3, MCC,
MCCC1, MCCC2, MCM2, MCM5, MCM7, MDN1, MED1, MED10, MED11, MED12, MED12L, MED13, MED13L, MED14, MED15, MED16, MED17, MED18, MED19, MED20, MED21, MED22, MED23, MED24, MED25,
MED26, MED27, MED28, MED29, MED30, MED31, MED4, MED6, MED7, MED8, MED9, MELK, MET, METTL13, MEX3C, MGME1, MICOS13, MKI67, MLEC, MLF2, MLH1, MLKL, MLLT11, MMS19, MOB1B,
MOGS, MON2, MORF4L1, MORF4L2, MOSPD2, MPP2, MRE11, MRPL12, MRPL53, MRPS22, MRPS27, MRPS31, MRPS34, MSH2, MSH3, MSH6, MTA1, MTA2, MTA3, MTHFD2, MTOR, MTREX, MVB12A, MVP, MYBBP1A,
MYC, MYCBP2, MYH9, MYL6, MYO15B, MYO5C, MYO6, MYO7B, MYO9A, MYO9B, MYOF, MZT2B, NAAA, NABP2, NACC1, NAGLU, NAP1L1, NAPA, NAPG, NAT10, NBN, NCAPD2, NCAPD3, NCAPG, NCAPG2,
NCAPH, NCAPH2, NCOR1, NCOR2, NCSTN, NDC80, NDUFA10, NDUFA13, NDUFA5, NDUFA8, NDUFAF3, NDUFAF4, NDUFS1, NDUFS2, NDUFS3, NDUFS7, NEDD1, NEDD8, NEK6, NEK9, NELFB, NELFCD, NEU1, NF1, NF2,
NFIC, NFKB2, NIBAN2, NIP7, NIPBL, NIPSNAP1, NKIRAS2, NOC4L, NOL8, NOLC1, NOMO3, NONO, NOP2, NOP56, NOP58, NPM1, NQO2, NR2C2, NR2F2, NR2F6, NRAS, NRBP1, NRF1, NRG1, NSF,
NSMCE3, NSUN2, NSUN5, NUAK1, NUCLEOLIN, NUDC, NUDT21, NUF2, NUFIP2, NUMA1, NUP107, NUP133, NUP153, NUP155, NUP205, NUP37, NUP50, NUP85, NUP93, NUP98, OAT, OBI1, OGT, OLA1, OPA1,
ORC2, ORC3, OSBP, OSBPL10, OSBPL11, OSBPL3, OSBPL8, OSGEP, OXSR1, P3H1, P4HA1, PABPC1, PABPC4, PABPN1, PACSIN2, PAK1, PAK4, PARP1, PARP4, PARVA, PARVB, PAXBP1, PAXIP1, PBRM1, PC,
PCBP1, PCBP2, PCCA, PCCB, PCF11, PCMT1, PCNA, PCNT, PCTP, PCYOX1, PDCD11, PDCD4, PDCD6, PDCD6IP, PDHB, PDIA4, PDLIM7, PDPK1, PDS5A, PDS5B, PDZD8, PELO, PELP1, PES1, PFKM,
PFKP, PGAM5, PGRMC1, PGRMC2, PHB1, PHB2, PHGDH, PHIP, PHLDA2, PHLDA3, PHLDB2, PI4KA, PICALM, PICK1, PIGK, PIK3C2B, PIK3R1, PIK3R4, PIM1, PIN1, PITPNA, PITPNB, PITPNM1, PKM, PKN1,
PKN2, PKP3, PLA2G4A, PLA2G4B, PLEC, PLEK2, PLEKHA1, PLEKHA2, PLEKHA5, PLEKHA7, PLEKHF2, PLEKHG3, PLEKHH1, PLIN3, PLK1, PLOD3, PLRG1, PLS1, PMF1, PML, PNKD, PNN, POGZ, POLD1, POLDIP2,
POLE, POLR1A, POLR1C, POLR2A, POLR2B, POLR2C, POLR2D, POLR2E, POLR2F, POLR2G, POLR2H, POLR2I, POLR2J, POLR2L, POLR3D, POLR3E, PPAN, PPFIA1, PPIA, PPIG, PPL, PPM1A, PPM1B, PPM1D, PPP1CA,
PPP1CB, PPP1R7, PPP1R9B, PPP2CA, PPP2CB, PPP2R1A, PPP2R1B, PPP2R2A, PPP2R2B, PPP2R5C, PPP2R5E, PPP4C, PPP4R3A, PPP5C, PPP6C, PPP6R1, PPP6R3, PPT1, PRAF2, PRCC, PRDX1, PRDX3, PRDX4, PRKAA1, PRKAA2,
PRKAB1, PRKAB2, PRKACA, PRKAG1, PRKAG2, PRKAR2A, PRKCA, PRKCD, PRKCSH, PRKDC, PRMT1, PRP4K, PRPF19, PRPF3, PRPF4, PRPF40A, PRPF6, PRPF8, PRSS1, PSAP, PSD4, PSEN1, PSMA1, PSMA2, PSMA3,
PSMA4, PSMA5, PSMA6, PSMA7, PSMB1, PSMB3, PSMB4, PSMB5, PSMC1, PSMC2, PSMC3, PSMC4, PSMC5, PSMC6, PSMD1, PSMD11, PSMD12, PSMD13, PSMD2, PSMD3, PSMD4, PSMD6, PSME4, PSTPIP2, PTBP1,
PTBP2, PTBP3, PTGES2, PTK2, PTK2B, PTP4A1, PTPN1, PTPN14, PTPN6, PTPN9, PTRH2, PUF60, PUM1, PUM2, PURA, PWP1, QARS, QPCTL, R3HCC1, RAB10, RAB11A, RAB11B, RAB13, RAB14, RAB17,
RAB18, RAB19, RAB1A, RAB1B, RAB20, RAB21, RAB23, RAB25, RAB2A, RAB33B, RAB35, RAB3GAP1, RAB3GAP2, RAB43, RAB5A, RAB5B, RAB5C, RAB6A, RAB7A, RAB8A, RAB9A, RABAC1, RABEP1, RABL2A, RABL3,
RABL6, RAC1, RACGAP1, RACK1, RAD18, RAD21, RAD23A, RAD50, RAE1, RAF1, RALA, RALB, RALY, RAN, RANBP1, RANBP17, RANBP2, RANBP9, RANGAP1, RAP1A, RAP1GDS1, RAP2B, RAPGEF4, RARS1, RASL11A,
RAVER1, RB1, RBBP4, RBBP5, RBBP7, RBM10, RBM12B-AS1, RBM14, RBM15, RBM17, RBM22, RBM25, RBM28, RBM34, RBM39, RBM4, RBM45, RBM7, RBMS2, RBMX, RBPJ, RBX1, RCN1, RCN2, RCOR1,
RCOR2, RECQL4, REPS1, RFC2, RFC3, RFC4, RFC5, RFT1, RFX1, RFX5, RHBDD2, RHEB, RHOA, RHOF, RHOG, RHOT1, RHOT2, RIC8A, RIF1, RIMS1, RIN1, RING1, RINT1, RIOK1, RMND1,
RNF130, RNF17, RNF2, RNF32-DT, RNGTT, RNH1, RNPS1, RO60, ROCK1, ROCK2, RPA1, RPA2, RPA3, RPAP2, RPL10, RPL10A, RPL11, RPL12, RPL13, RPL13A, RPL14, RPL15, RPL17, RPL18, RPL18A,
RPL19, RPL21, RPL22, RPL23, RPL23A, RPL24, RPL26, RPL27, RPL27A, RPL29, RPL3, RPL30, RPL31, RPL35, RPL35A, RPL36, RPL37A, RPL4, RPL5, RPL6, RPL7, RPL7A, RPL8, RPLP0, RPLP1,
RPLP2, RPN1, RPN2, RPP30, RPS10, RPS11, RPS12, RPS13, RPS14, RPS15A, RPS16, RPS18, RPS19, RPS2, RPS20, RPS21, RPS23, RPS24, RPS25, RPS26, RPS27, RPS27L, RPS28, RPS29, RPS3,
RPS3A, RPS4X, RPS5, RPS6, RPS6KA1, RPS6KA3, RPS6KA4, RPS6KA5, RPS6KA6, RPS6KB2, RPS7, RPS8, RPS9, RPSA, RRAS, RRAS2, RRBP1, RRP12, RSF1, RSL1D1, RSU1, RTCB, RTN3, RUFY1, RUNX1,
RUVBL1, RUVBL2, RXRB, S100A11, S100A7, S100A8, S100A9, SACK1H, SACM1L, SAR1A, SARS1, SART1, SCAF8, SCAMP1, SCAMP2, SCAMP3, SCAMP4, SCARB2, SCFD1, SCFD2, SCO2, SCP2, SCRIB, SCYL1, SCYL2,
SDF2L1, SDF4, SDHA, SEC16A, SEC22B, SEC23A, SEC23B, SEC24C, SEC31A, SEC31B, SEC61A1, SEC61B, SEC61G, SEH1L, SEL1L, SELENBP1, SENP3, SEPTIN10, SEPTIN11, SEPTIN14, SEPTIN2, SEPTIN7, SEPTIN8, SEPTIN9, SERBP1,
SERPINB12, SERPINH1, SERTAD4, SETX, SF3A1, SF3A2, SF3A3, SF3B1, SF3B2, SF3B3, SF3B4, SFI1, SFPQ, SFT2D2, SFT2D3, SFXN1, SGK3, SGO2, SGPL1, SH2D3A, SH3BP1, SH3BP4, SH3GL2, SH3GLB1, SH3GLB2,
SHB, SHC1, SHD, SHOC2, SHROOM3, SIGMAR1, SIK2, SIK3, SIN3A, SIRT7, SKA1, SKA2, SKA3, SKP1, SLC16A1, SLC1A5, SLC25A1, SLC25A10, SLC25A11, SLC25A12, SLC25A13, SLC25A18, SLC25A19, SLC25A21, SLC25A22,
SLC25A3, SLC25A33, SLC25A4, SLC25A42, SLC25A5, SLC25A6, SLC2A1, SLC30A9, SLC37A4, SLC39A7, SLC3A2, SLC7A5, SLIT2, SMAD2, SMAD4, SMARCA2, SMARCA4, SMARCA5, SMARCAD1, SMARCB1, SMARCC1, SMARCC2, SMARCD1, SMARCE1, SMC1A,
SMC2, SMC3, SMCHD1, SMN2, SMTN, SMYD2, SNAP23, SNAP29, SNAPC4, SNAPIN, SND1, SNF8, SNPH, SNRNP200, SNRNP40, SNRNP70, SNRPA, SNRPA1, SNRPB2, SNRPD1, SNRPD2, SNRPD3, SNRPE, SNRPF, SNTB2,
SNUPN, SNW1, SNX1, SNX12, SNX13, SNX14, SNX15, SNX17, SNX2, SNX27, SNX3, SNX4, SNX5, SNX6, SNX7, SNX8, SNX9, SON, SPC25, SPECC1L, SPEN, SPR, SPTAN1, SPTBN1, SPTLC1,
SQOR, SQSTM1, SREK1, SRP14, SRP19, SRP54, SRP68, SRP72, SRP9, SRPK1, SRPRB, SRRM1, SRRM2, SRSF1, SRSF11, SRSF2, SRSF3, SRSF4, SRSF5, SRSF6, SRSF7, SSBP1, SSR1, SSR3, SSR4,
SSUH2, ST13, STAB1, STAG1, STAG2, STAM, STAMBPL1, STARD10, STARD5, STARD7, STAT1, STAT2, STAT3, STAT5A, STAT5B, STAT6, STAU1, STEAP3, STIP1, STK10, STK24, STK3, STK33, STK38, STK39,
STK4, STOML2, STRAP, STT3A, STUB1, STX12, STX16, STX17, STX18, STX3, STX4, STX5, STX7, STXBP2, STXBP3, SUB1, SUCLG1, SUGP2, SUGT1, SUMO1, SUMO2, SUPT16H, SUPV3L1, SURF4, SV2A,
SWAP70, SYK, SYMPK, SYNCRIP, SYNE2, SYNGR1, SYNJ2BP, TAF1, TAF12, TAF15, TAF5L, TAF9, TAGLN2, TANC2, TANK, TAOK1, TAOK3, TAP1, TAP2, TARDBP, TARS2, TBC1D1, TBC1D10B, TBC1D15, TBC1D17,
TBC1D4, TBC1D9B, TBK1, TBKBP1, TBL1XR1, TCF12, TCOF1, TCP1, TEC, TECR, TELO2, TF, TFAM, TFG, TFIP11, TFRC, TGFBRAP1, TGM3, THAP1, THOC1, THOC2, THRAP3, TIAL1, TIMM10, TIMM13,
TIMM23, TIMM50, TIMMDC1, TJP1, TJP2, TKT, TLN1, TLN2, TM9SF1, TM9SF2, TMED1, TMED10, TMED2, TMED9, TMEM109, TMEM205, TMEM33, TMOD3, TMPO, TMX1, TNFAIP2, TNFAIP8, TNIK, TNK1, TNK2,
TNPO1, TNPO2, TNPO3, TNS2, TOM1, TOMM22, TOMM70, TOP1, TOP2A, TOPBP1, TOX4, TP53, TP53BP1, TP53BP2, TPR, TPX2, TRAFD1, TRAP1, TRAPPC3, TRAPPC4, TRAPPC5, TRIM21, TRIM24, TRIM28, TRIP12,
TRIP13, TRMT1L, TRRAP, TRUB1, TSC1, TSG101, TSN, TTC1, TTC19, TTC27, TTF2, TTI1, TTK, TTN, TUBA1A, TUBA1B, TUBA1C, TUBA3E, TUBA4A, TUBB, TUBB1, TUBB2A, TUBB2B, TUBB3, TUBB4A,
TUBB4B, TUBB6, TUBG1, TUBGCP2, TUBGCP3, TUBGCP4, TUFM, TWF1, TXLNA, TXLNG, TXN, U2AF1, U2AF2, U2SURP, UBA5, UBA52, UBC, UBD, UBE2C, UBE2M, UBE2N, UBE2Q1, UBE2S, UBE3C, UBL4A,
UBN1, UBR2, UBR5, UBTF, UCHL3, UCHL5, UFL1, UHRF1, ULK3, UMPS, UNC45A, UNC93B1, UPF1, UPF2, UQCRC1, UQCRC2, URGCP, USE1, USH1C, USO1, USP10, USP24, USP39, USP48, USP7,
USP8, USP9X, UTP14A, UTP18, UTP4, UTP6, UTRN, VAC14, VAMP3, VAMP7, VAMP8, VAPA, VAPB, VASP, VAT1, VAV2, VCP, VDAC1, VDAC2, VIM, VIPAS39, VPS11, VPS16, VPS18, VPS25,
VPS26A, VPS28, VPS29, VPS33A, VPS33B, VPS35, VPS36, VPS37B, VPS39, VPS45, VPS4A, VPS4B, VPS51, VPS52, VRK1, VTA1, VTI1A, WAPL, WASF2, WASH2P, WASHC2A, WASHC4, WASHC5, WASL, WDFY1,
WDFY3, WDR18, WDR33, WDR36, WDR5, WDR6, WDR74, WDR77, WIZ, WLS, WRNIP1, XAB2, XPO1, XPO4, XPO5, XPO6, XPO7, XPOT, XRCC5, XRCC6, XRN1, XRN2, YBEY, YBX1, YBX2,
YBX3, YEATS4, YIF1A, YKT6, YLPM1, YTHDC2, YWHAB, YWHAE, YWHAG, YWHAQ, YWHAZ, YY1, ZBTB7C, ZBTB9, ZC3HAV1, ZC3HC1, ZCCHC10, ZCCHC8, ZFPL1, ZFR, ZFYVE1, ZMPSTE24, ZMYM2, ZNF121, ZNF281,
ZNF326, ZNF638, ZNG1F, ZNRD2, ZW10, ZWILCH, ZWINT

Link: http://www.ncbi.nlm.nih.gov/gene/10051
